# platelet-type bleeding disorder 12

Organism: Homo sapiens
Source: GenCC gene-disease validity submissions

Genes (1):
- PTGS1 (prostaglandin-endoperoxide synthase 1): limited (semidominant, ClinGen) PMID:7947975 PMID:8521478; moderate (autosomal recessive, PanelApp Australia) PMID:8562397 PMID:11442478

Identifier: MONDO:0011588
